microRNA set: positive regulation of cell-cell adhesion
Species: Mus musculus
Database: miEAA, miRPathDB GO Biological process mature

microRNAs (6):
- mmu-miR-148a-3p
- mmu-miR-148b-3p
- mmu-miR-152-3p
- mmu-miR-1960
- mmu-miR-378a-3p
- mmu-miR-509-5p
